NR2C2 (nuclear receptor subfamily 2 group C member 2)
Homo sapiens, ChEA3 tissue library, pancreas

Content: genes co-expressed with the factor in samples of this tissue

Co-expressed genes (300):
TNKS, PHF8, USP34, AFF1, ATG2B, USP9X, MTMR3, AP1G1, AFF4, AKAP11, DENND11, ARFGEF1, SOS1, PUM2, SIK3, WDFY3, UBR5, BLTP1, ATP9A, KAT6A, ARHGEF12, BICRAL, ZZEF1, TAOK1, GSK3B,
HECTD4, ZC3H11A, SEC24B, GOLGA1, BRAF, ANKRD17, GIGYF2, ANKFY1, KDM7A, VPS13D, TNKS2, FAM120B, SIK2, NCOA1, EPB41L3, RNF111, SOS2, APC, KIDINS220, HEATR5B, SMARCA2, ZNF318, DDX17, MED23, CLASP1,
TBL1X, MRTFB, MAP2, PRR14L, UNC13A, GRK3, GGA2, UBR3, TOP2B, ARNT, MED13, BACE1, ZKSCAN8, TMED8, HTT, SPECC1L, TMOD2, RABGAP1, EIF4G3, DIP2B, VPS13A, SYNJ1, DDI2, SATB1, INPP4A,
LIG4, PCNX1, MTMR7, MARCHF8, SLC7A2, ZFP28, DNAJC6, ZNF641, HIPK1, MYO5A, PAFAH1B1, DENND4C, ST8SIA3, PUM1, RAB3GAP2, DMXL2, PHF2, NCAM1, MON2, DOP1A, PI4KA, XRN1, RPS6KA3, RAPGEF4, ELL2,
CLOCK, USP24, ZMYND11, COBLL1, TMEM63C, KIAA0232, CCDC93, RALGAPB, WAC, BCOR, ZNF175, ENTPD4, FNDC3A, TMEM178B, ZNF81, ARHGAP35, CACNA2D2, CREB3L2, GPRIN3, NRCAM, ITPR1, ZFP3, ANKRD13A, ARMCX4, TP53BP1,
LONRF1, MOB1B, UBP1, MYCBP2, MED13L, NBR1, GSE1, PDS5B, SETBP1, KIF5A, FRS2, MFSD6, RCAN3, TAB2, DYRK2, PCM1, WNK1, VPS54, GNAO1, ZMYM2, NR3C2, NF1, TBC1D9, EYA3, UBE4B,
SMAD4, FYCO1, TASOR, PRPF8, SORT1, NEO1, USP47, ATRN, XKR7, ARNT2, PTK2, PLXNC1, MEGF9, ZSWIM5, C2CD5, KIF1B, DOCK3, SENP6, TMEM170B, RGP1, XPR1, LONRF2, SACM1L, TRAPPC11, ZDHHC21,
FRY, EPS15, HUWE1, LRBA, MADD, JAK1, DYNC1LI2, PKD2, MED14, KIF13A, WDR7, YPEL2, HIVEP2, PDE3B, ARCN1, PTBP3, PARM1, MEF2A, MTSS1, CASC3, NFASC, SNX25, PJA2, ZNF510, ZNF654,
FNBP1L, ARFGEF3, AKT3, KLHDC10, CBLB, MAP3K2, LATS1, RANBP2, SNX13, GLS, ATF2, BSN, GNAQ, STXBP1, MARCHF6, ZKSCAN1, HIPK2, CAPN7, MAN2A2, USP25, APPL2, TBC1D20, GAB1, GABRB3, CSRNP3,
KDM4C, SMAD5, TAB3, G3BP2, ELAPOR1, SOX5, CPEB2, TMEM164, BTRC, PTAR1, RBL2, GATAD2B, IDS, OTUD4, RELCH, COG6, SPOPL, WDR48, CREB1, UBR4, GOLM2, PPM1L, KAT2B, FHIP2A, SLC11A2,
SYT11, MAN1A1, RAP1GAP2, ASXL2, RFX7, GCH1, KIF5C, IL6ST, PHF3, LRRC4, RALGAPA2, GSTM3P1, NCOA3, RAB3B, ABLIM1, PPP3CB, FAM135A, UNC13B, ADAR, ARL15, RALGPS1, STAM2, FOXN3, MACF1, WASHC4,
PREPL, HELZ, MSI2, DENND4A, VPS13C, FOXJ3, CMTM4, ARFGEF2, EPM2AIP1, YLPM1, HERC1, BCL9, PRKD3, NAV1, FRYL, RASGRP1, TRPM7, SMARCA5, SMG7, GPRASP3, PDE8A, GPR148, CLCN3, KDM3B, DCAF1
